# ZNF615 (zinc finger protein 615)

Organism: Homo sapiens
Source: ChEA3 tissue library, prostate
Content: genes co-expressed with the factor in samples of this tissue

Co-expressed genes (300):
ZNF614, ZNF649, TRGV9, TPM3P9, TDRD1, ZNF577, ZNF613, CTD-2224J9.8, SCGN, ZNF761, ZNF432, KMT5B, NFIB, ZNF350, ARHGEF7, CACNA1B, TPM3P6, BEND4, PM20D2, SKIC3, RP1-106C24.1, N4BP2, NSG2, LRTM2, HOMER2,
ATP8A1, ZNF585A, AC074141.3, CBR4, PPM1E, NAXD, ATP2C1, SH3RF1, TXNDC16, SMAD9, ZNF226, INA, CASD1, GRK3, XKR7, SMAD4, DPY19L3, RHOBTB3, DRD2, TMSB4Y, TMEM178B, DOP1B, PWWP3B, PDE9A, ZNF606,
C9orf152, SEC22C, ZDHHC21, NAPB, PCMTD1, ITM2A, ZNF765, ZNF677, KLK2, UTY, ZNF841, ZNF813, AMER3, RAB27B, STON1, AFF1, DYRK1A, CHD6, ITPR1, ATP11B, DENND4C, TTC3, ZNF549, OR2Y1, PDE3B,
PPM1H, GCC2, PCNX4, IGF1R, UTRN, ANKRD10, ATP7B, PHF21B, NAALAD2, CNTN3, ZNF528, FGD4, DPY19L2, ERG, CCSER1, PPP1R9A, MIOS, BKGD, NHLRC2, TDP2, OR7E47P, MPDZ, CLDN8, ARHGEF38, ACVR2B,
AC074141.1, POLI, TM9SF3, NCOA2, CRYBG1, KIF5C, SLC15A2, CENPC, OLFM1, LIG3, BRWD1, ZNF780B, ZNF439, MON2, NDRG1, PIKFYVE, RAB39A, STYK1, ZNF880, FBXL4, UNC79, MAML3, FARP1, CD302, GFPT1,
GPR149, COG3, FBXO25, PPP1CB, HOXA13, GUCY1A1, ARFGEF3, TXLNGY, CSGALNACT1, ZNF704, SH3YL1, SGMS1, TRGC1, ZBTB44, FAM135A, IL20RA, ACOX1, SYNJ2BP, BRAF, RPL7P16, WDFY3, ZNF321P, HGD, RAB3IP, GNE,
MTATP6P7, PALS2, ECPAS, RGPD5, STEAP4, ZNF320, VPS13C, SLC35F5, ACSS1, ZNF135, RAB8B, PIAS1, ATG2B, GK5, PEX11A, TTC12, ZNF525, DDX17, BLTP1, RALGAPA2, BTF3P12, TUT7, LIFR, ARHGAP12, PSMD10P1,
LRCH1, SENP6, ZNF264, ZNF776, VIPR1, MKLN1, CPLANE1, MYO9A, RP11-508N12.3, ARHGAP6, NBEA, MBTD1, SLC39A6, OGT, IFNAR1, ZKSCAN1, FNIP2, TRPM8, LEF1, DNAH14, HERC1, RBM47, KDM5D, ZNF227, ZNF43,
AFTPH, ZNF69, INO80D, RPL12P22, ZNF233, UBE2J1, MTND2P11, SLC35A3, ZNF493, RALGAPB, VPS54, NSD3, SYNRG, ANKRD34C, RBM39, SCARB2, ZNF224, GOSR1, PPP4R3B, GARNL3, BMPR1A, ZNF587, TAOK1, ZNF462, TMEM181,
PDLIM5, ZNF587B, BTRC, SORBS2, ABCC4, MEGF11, PLA1A, SERPINA7, CAPRIN2, STARD3NL, ZNF808, AGR2, RIC3, ZDHHC17, ZNF552, CPNE4, MAGI1, DOP1A, GARRE1, TRAPPC11, CHRNB2, SLC7A2, CADPS, TBCK, TMEM87B,
MSI2, TAB3, RBM5, TRIM13, ATM, HELZ, AFDN, NKX3-1, RP11-226E21.4, HRH3, CLASP2, LIMS1, BIRC6, AP000769.1, GRIA2, ZNF417, GLYATL1P4, ZNF626, PGM3, GPR160, ZNF407, ATF7IP, PDZRN3, MAPKAPK5, KCNH6,
ZNF207, USF3, MTND2P18, PHC3, GALNT7, GNAQ, SMARCA2, NAALADL2, MGA, PPM1A, USP34, ZNF280D, ZNF737, SLC4A10, PIAS2, RNF103, SCG3, LRRC37B, ELP2, ZNF875, EPC1, ELSPBP1, ZNF652, ZNF229, PAX5
